Organism: Homo sapiens
Source: Harmonizome dataset DisGeNET Gene-Disease Associations
Set type: disease
Association: gene-disease associations curated from genetic association studies
Measurement: genetic association by data aggregation from genome-wide association and other genetic association studies

Genes (11):
- BRAF (B-Raf proto-oncogene, serine/threonine kinase)
- CD6 (CD6 molecule)
- CDK4 (cyclin dependent kinase 4)
- HBEGF (heparin binding EGF like growth factor)
- MDM2 (MDM2 proto-oncogene)
- MLANA (melan-A)
- MYC (MYC proto-oncogene, bHLH transcription factor)
- NRAS (NRAS proto-oncogene, GTPase)
- PECAM1 (platelet and endothelial cell adhesion molecule 1)
- SMARCA4 (SWI/SNF related BAF chromatin remodeling complex subunit ATPase 4)
- VIM (vimentin)

Gene set: Poorly Differentiated Sarcoma
Link: https://www.disgenet.org/browser/0/1/0/C4041089
